Organism: Homo sapiens
Source: Enrichr library HuBMAP ASCTplusB augmented 2022
Set type: marker genes of a cell type
Resource: https://hubmapconsortium.github.io/ccf-asct-reporter/

Genes (130):
NR2F1, MRGPRF, OSMR, ACVRL1, ITGB5, COL3A1, TJP1, FHL5, PDGFRB, KCNJ8, ACKR1, CCM2L, LAMB2, ENPP2, ASAP3, NGFR, SERPINA5, TAGLN, SDC2, HYAL2, PCDH12, CD74, OLFML2B, LILRB5, RSPO3,
CXCL13, ISLR, SNCG, HOXD3, ALDH1A1, TEK, DSC2, CRABP1, HYAL1, NATD1, CNTFR, DES, ITGA4, TMTC1, MFGE8, CCL21, VCAM1, RAMP3, MXRA5, PLVAP, EDNRA, CXCL12, PHYHIP, DCN, FOXS1,
ADGRL4, BST1, COL5A2, APLNR, COL4A1, GASK1B, TNS2, HSPB2, IL34, P3H2, NR1H3, MMRN2, THBD, CDC42EP4, ITGA5, SIGLEC1, NGF, GDPD2, ITGA3, FBXL7, TICAM2, IL7, MAP3K6, EMILIN1, VIP,
OLFML2A, CR2, HHIPL1, CLU, GPX3, LAMA5, LUM, S100A16, REM1, THY1, PDGFRA, EFEMP1, TNC, C1QC, NTF3, EDIL3, GPIHBP1, C1R, PITPNM3, LAMB1, CXCR2P1, COL12A1, CCL19, HOXD9, CYYR1,
CALD1, NES, NFAM1, LGI2, CCL14, TLX1, LMOD1, ENG, CTSS, MRAS, DLC1, FIBIN, SOX17, CFB, LRCH2, CXCL9, C3, ICAM1, SLCO2B1, HSPB8, ITGB1, ADGRF5, EFS, PCOLCE, ADH1B,
TCIM, CYP26B1, TINAGL1, MADCAM1, SOD3

Gene set: Reticular Cell Of Splenic cord - Spleen
